mmu-miR-1198-5p
Mus musculus, Enrichr library miRTarBase 2017

Set type: experimentally supported targets of a microRNA
Resource: http://mirtarbase.mbc.nctu.edu.tw/

Genes (109):
Abcc9, Ado, Adra1b, Aplnr, Appl1, Armc2, Asb7, Bltp3b, Casp8, Ccdc85a, Ccpg1, Cd28, Cnih3, Cox15, D630045J12Rik, Drp2, Egfl6, Ell2, Entpd1, Epas1, Fblim1, Fbrs, Fsd1l, Gabpb1, Gatc,
Gcnt4, Gnb4, Gramd1c, Gtf2h2, Has2, Hecw1, Htr1f, Htt, Igf2, Iglon5, Il18r1, Ints8, KIAA1755, Klf8, Lifr, Lin28a, Lin7a, Lrrc40, Ly96, Mavs, Mrgpre, Mylk4, Nbeal1, Neu1, Nhsl2,
Nqo2, Nxpe3, Onecut2, Pakap, Pdpk1, Pdzd2, Pgm3, Plag1, Prkcd, Pstpip2, Ptprr, Rab3c, Rab9b, Rabgap1, Rassf5, Rbm41, Rfx3, Rgs8, Rorb, Rpusd2, Runx1, Scamp2, Sema6a, Septin3, Sike1,
Ski, Slc22a8, Slc5a8, Slc6a6, Smarca2, Socs2, Sox21, St18, Steap2, Supt7l, Tbc1d24, Tbx22, Tent5a, Tmco1, Tmem170b, Tmem26, Trim5, Trio, Tsc22d3, Txlnb, Ubn2, Vdr, Vps33b, Vps37a, Wdr46,
Xrcc3, Zeb2, Zfhx3, Zfp518b, Zfp704, Zfp92, ZNF442, ZNF559-ZNF177, Znrf3
